GO term: relaxation of vascular associated smooth muscle
Species: Homo sapiens
Database: Gene Ontology annotations
Description: A negative regulation of smooth muscle contraction resulting in relaxation of vascular smooth muscle. The relaxation is mediated by a decrease in the phosphorylation state of myosin light chain. This can be achieved by removal of calcium from the cytoplasm to the sarcoplasmic reticulum lumen through the action of Ca2+ ATPases leading to a decrease myosin light chain kinase activity, and through calcium-independent pathways leading to a increase in myosin light chain phosphatase activity.
Identifier: GO:0060087
Synonyms: relaxation of vascular smooth muscle; vascular smooth muscle relaxation
Parent terms: is a relaxation of smooth muscle; is a negative regulation of smooth muscle contraction; part of vasodilation
Aspect: biological process
Evidence codes: IEA electronic annotation; IMP mutant phenotype; ISS sequence or structural similarity

Genes annotated directly (5):
- INS (insulin): involved in, IMP PMID:14615391
- MIR153-1 (microRNA 153-1): involved in, ISS (occurs in mesenteric artery)
- PRKG1 (protein kinase cGMP-dependent 1): involved in, IMP PMID:14608379; IEA
- RGS2 (regulator of G protein signaling 2): involved in, IEA
- SOD1 (superoxide dismutase 1): involved in, ISS
